nodose ganglion TRPV1 neuron, peripheral nervous system
Homo sapiens, Human Reference Atlas ASCT+B tables

Located in: inferior vagus X ganglion (nodose ganglion)
Organ: peripheral nervous system
References: Sato (2014) http://dx.doi.org/10.1007/s10571-014-0062-9; http://dx.doi.org/10.1007/s10571-014-0062-9

Protein markers (1):
- TRPV1 (transient receptor potential cation channel subfamily V member 1)
